Prolonged QT Interval MP:0003233
Mus musculus, Enrichr library MGI Mammalian Phenotype Level 4 2024

Set type: genes associated with a phenotype
Resource: http://www.informatics.jax.org/

Genes (47):
- Ank2 (ankyrin 2, brain)
- Ap1s3 (adaptor-related protein complex AP-1, sigma 3)
- Calm1 (calmodulin 1)
- Cap2 (cyclase associated actin cytoskeleton regulatory protein 2)
- Cct3 (chaperonin containing TCP1 subunit 3)
- Clcf1 (cardiotrophin-like cytokine factor 1)
- Col6a3 (collagen, type VI, alpha 3)
- Esrrg (estrogen-related receptor gamma)
- Fcgr2b (Fc receptor, IgG, low affinity IIb)
- Gatm (glycine amidinotransferase (L-arginine:glycine amidinotransferase))
- Gja1 (gap junction protein, alpha 1)
- Gja5 (gap junction protein, alpha 5)
- Hcn3 (hyperpolarization-activated, cyclic nucleotide-gated K+ 3)
- Hopx (HOP homeobox)
- Iah1 (isoamyl acetate-hydrolyzing esterase 1 homolog)
- Kcne1 (potassium voltage-gated channel, Isk-related subfamily, member 1)
- Kcne3 (potassium voltage-gated channel, Isk-related subfamily, gene 3)
- Kcne4 (potassium voltage-gated channel, Isk-related subfamily, gene 4)
- Kcnq1 (potassium voltage-gated channel, subfamily Q, member 1)
- Klhl29 (kelch-like 29)
- Lmod2 (leiomodin 2 (cardiac))
- Mecp2 (methyl CpG binding protein 2)
- Mir1a-1 (microRNA 1a-1)
- Mmp13 (matrix metallopeptidase 13)
- Mob1a (MOB kinase activator 1A)
- Nos1ap (nitric oxide synthase 1 (neuronal) adaptor protein)
- Ntf5 (neurotrophin 5)
- Pla2g10 (phospholipase A2, group X)
- Rbm20 (RNA binding motif protein 20)
- Rxfp2 (relaxin/insulin-like family peptide receptor 2)
- Scn1a (sodium channel, voltage-gated, type I, alpha)
- Scn5a (sodium channel, voltage-gated, type V, alpha)
- Sh3tc1 (SH3 domain and tetratricopeptide repeats 1)
- Slc18a2 (solute carrier family 18 (vesicular monoamine), member 2)
- Srsf5 (serine and arginine-rich splicing factor 5)
- Ssh2 (slingshot protein phosphatase 2)
- Syne1 (spectrin repeat containing, nuclear envelope 1)
- Thra (thyroid hormone receptor alpha)
- THUMPD3-AS1
- Tnf (tumor necrosis factor)
- Tnnt2 (troponin T2, cardiac)
- Topors (topoisomerase I binding, arginine/serine-rich)
- Vegfa (vascular endothelial growth factor A)
- Xirp1 (xin actin-binding repeat containing 1)
- Xirp2 (xin actin-binding repeat containing 2)
- Ypel2 (yippee like 2)
- Zfp804a (zinc finger protein 804A)
